OMIM Gene-Disease Associations
Organism: Homo sapiens
Source: Harmonizome
Disease- or phenotype-causing gene mutations for heritable human diseases or phenotypes curated from biomedical publications

## opitz-kaveggia syndrome
An X-linked disease characterized by retardation, hyperactivity, hypotonia, broad thumbs, big first toes and a characteristic facial appearance including macrocephaly and has an X-linked recessive inheritance pattern. (Human Disease Ontology, DOID_14711)
Genes: MED12

## bosley-salih-alorainy syndrome
Genes: HOXA1

## dysfibrinogenemia, congenital
Genes: FGA, FGB, FGG

## branchiootorenal syndrome 1, with or without cataracts
Genes: EYA1

## [body mass index qtl16]
Genes: BMIQ16

## deafness, autosomal recessive 7
Genes: TMC1

## [mean platelet volume qtl1]
Genes: MPVQTL1

## arrhythmogenic right ventricular dysplasia 5
Genes: TMEM43

## amyotrophic lateral sclerosis 20
A type of ALS with juvenile onset caused_by mutation located_in HNRNPA1 gene located_in chromosome 12. (Human Disease Ontology, DOID_0060211)
Genes: HNRNPA1

## amyotrophic lateral sclerosis 9
A type of ALS caused_by mutation located_in ANG gene located_in chromosome 14. (Human Disease Ontology, DOID_0060200)
Genes: ANG

## pulmonary alveolar microlithiasis
OMIM mapping confirmed by DO. [SN]. (Human Disease Ontology, DOID_12117)
Genes: SLC34A2

## heterotaxy, visceral, 5
Genes: NODAL

## hydrocephalus due to aqueductal stenosis
Genes: L1CAM

## pontocerebellar hypoplasia type 2d
NT MGI. (Human Disease Ontology, DOID_0060270)
Genes: SEPSECS

## [fleck retina, familial benign]
Genes: PLA2G5

## epileptic encephalopathy, early infantile, 14
Genes: KCNT1

## deafness, autosomal recessive 1b
Genes: GJB6

## testicular tumor, somatic
Genes: STK11

## neuronopathy, distal hereditary motor, type vi
Genes: IGHMBP2

## [macrothrombocytopenia]
Genes: CD36

## ventricular tachycardia, catecholaminergic polymorphic, 2
Genes: CASQ2

## pten hamartoma tumor syndrome
mutation and the involvement of derivatives of all 3 germ cell layers, manifesting with hamartomas, overgrowth and neoplasia. Currently, subsets carrying clinical diagnoses of Cowden syndrome, Bannayan-Riley-Ruvalcaba syndrome, Proteus and Proteus-like syndromes and SOLAMEN syndrome (see these terms) belong to PHTS. (Orphanet Rare Disease Ontology, Orphanet_306498)
Genes: PTEN

## von willebrand disease, platelet-type
Genes: GP1BA

## cerebral-cerebellar-coloboma syndrome, x-linked
Genes: CCCSX

## dyserythropoietic anemia, congenital, type ia
Genes: CDAN1

## deafness, autosomal dominant 1
Genes: DIAPH1

## carcinoid tumors, intestinal
Genes: SDHD

## corneal dystrophy, fuchs endothelial, 1
Genes: COL8A2

## ciliary dyskinesia, primary, 21
Genes: DRC1

## bile acid synthesis defect, congenital, 4
Genes: AMACR

